# SMC1A (structural maintenance of chromosomes 1A) (part 7 of 7)

Organism: Homo sapiens
Source: GTRD 20.06
Method: at least one ChIP-seq meta-cluster of the factor in the promoter, -1000 to +100 bp from the transcription start site

Bound genes, continued:
SNORA50C, SNORA54, SNORA57, SNORA70J, SNORA73A, SNORA74, SNORA74C-1, SNORA74C-2, SNORA78, SNORA9, SNORC, SNORD100, SNORD101, SNORD104, SNORD114-15, SNORD114-16, SNORD114-21, SNORD114-22, SNORD114-24, SNORD114-28, SNORD114-5, SNORD116-1, SNORD118, SNORD12C, SNORD13,
SNORD13P3, SNORD15A, SNORD1C, SNORD2, SNORD25, SNORD26, SNORD27, SNORD32A, SNORD33, SNORD34, SNORD3P1, SNORD43, SNORD45C, SNORD46, SNORD48, SNORD49A, SNORD50B, SNORD52, SNORD54, SNORD55, SNORD59A, SNORD60, SNORD74B, SNORD83B, SNORD84,
SNORD95, SNRK, SNRNP200, SNRNP27, SNRNP35, SNRNP70, SNRPA, SNRPA1, SNRPA1-DT, SNRPB, SNRPB2, SNRPC, SNRPD1, SNRPD2, SNRPD3, SNRPE, SNRPF, SNRPF-DT, SNRPG, SNRPN, SNTG1, SNTG2, SNTG2-AS1, SNUPN, SNURF,
SNW1, SNX1, SNX10, SNX10-AS1, SNX11, SNX12, SNX13, SNX14, SNX15, SNX16, SNX17, SNX18, SNX19, SNX2, SNX20, SNX21, SNX22, SNX24, SNX25, SNX25P1, SNX27, SNX29, SNX3, SNX30, SNX30-DT,
SNX33, SNX5, SNX7, SNX8, SNX9, SOAT1, SOBP, SOCS1, SOCS2, SOCS2-AS1, SOCS3, SOCS3-DT, SOCS4, SOCS6, SOD2, SON, SORBS1, SORBS2, SORBS3, SORCS2, SORD, SORD2P, SORL1, SORT1, SOS1,
SOS2, SOWAHB, SOWAHC, SOX12, SOX13, SOX15, SOX2, SOX2-OT, SOX21, SOX5, SOX6, SOX7, SOX7-AS1, SOX8, SOX9-AS1, SP1, SP100, SP110, SP140, SP140L, SP3, SP4, SP5, SP6, SP7,
SPACA5, SPACA6, SPACA9, SPAG1, SPAG16, SPAG17, SPAG4, SPAG7, SPAG8, SPAG9, SPARC, SPARCL1, SPART, SPART-AS1, SPAST, SPATA1, SPATA12, SPATA13, SPATA17, SPATA18, SPATA2, SPATA20, SPATA24, SPATA2L, SPATA32,
SPATA33, SPATA4, SPATA41, SPATA6L, SPATA7, SPATC1, SPATC1L, SPATS2, SPATS2L, SPC24, SPCS1, SPCS2, SPDL1, SPECC1, SPECC1-DT, SPECC1L, SPECC1L-ADORA2A, SPEF1, SPEF2, SPEG, SPEN, SPEN-AS1, SPESP1, SPG11, SPG21,
SPHK1, SPHK2, SPICE1, SPIDR, SPIN1, SPIN2B, SPIN3, SPINK13, SPINK2, SPINT1, SPINT2, SPIRE1, SPIRE2, SPMIP4, SPMIP6, SPMIP8, SPNS1, SPNS3, SPOCD1, SPOCK1, SPOCK2, SPOCK3, SPON2, SPOP, SPOPL,
SPP1, SPPL2A, SPPL2B, SPPL3, SPRED1, SPRED2, SPRING1, SPRR1B, SPRTN, SPRY1, SPRY2, SPRY4, SPRYD4, SPRYD7, SPSB1, SPSB4, SPTAN1, SPTB, SPTBN1, SPTBN2, SPTBN4, SPTBN5, SPTLC1, SPTLC2, SPTLC3,
SPTSSB, SPTY2D1, SPX, SQLE, SQLE-DT, SQOR, SQSTM1, SRA1, SRBD1, SRC, SRCAP, SRCAP-AS1, SRCIN1, SRD5A1, SRD5A3, SRD5A3-AS1, SREBF1, SREBF2, SREK1, SREK1IP1, SRF, SRFBP1, SRGAP1, SRGAP2, SRGAP2C,
SRGAP3, SRGN, SRI, SRM, SRP14, SRP14-DT, SRP19, SRP54, SRP68, SRP72, SRP72P2, SRP9, SRPK1, SRPK2, SRPK2P1, SRPRA, SRPRB, SRPX2, SRR, SRRD, SRRM1, SRRM2, SRRM2-AS1, SRRM3, SRRM5,
SRRT, SRSF1, SRSF10, SRSF11, SRSF2, SRSF3, SRSF4, SRSF5, SRSF7, SRSF8, SRSF9, SRXN1, SS18, SS18L1, SSB, SSBP1, SSBP2, SSBP3, SSBP4, SSC4D, SSC5D, SSH1, SSH2, SSH3, SSNA1,
SSPN, SSPN-AS1, SSPOP, SSR1, SSR2, SSR3, SSR4, SSR4P1, SSRP1, SSTR2, SSTR5, SSTR5-AS1, SSU72, SSU72-AS1, SSUH2, SSX2IP, ST20, ST20-MTHFS, ST3GAL1, ST3GAL2, ST3GAL3, ST3GAL4, ST3GAL5, ST3GAL6, ST6GAL1,
ST6GAL2, ST6GALNAC1, ST6GALNAC2, ST6GALNAC3, ST6GALNAC4, ST6GALNAC6, ST7L, ST8SIA1, ST8SIA4, ST8SIA6, STAB1, STAB2, STAC, STAG1, STAG1-DT, STAG2, STAG3, STAG3L3, STAG3L5P, STAM-DT, STAM2, STAMBP, STAP1, STAP2, STARD10,
STARD13, STARD13-AS, STARD3, STARD3NL, STARD4, STARD4-AS1, STARD5, STARD6, STARD7, STARD9, STAT1, STAT2, STAT3, STAT4, STAT4-AS1, STAT5A, STAT6, STAU1, STAU2, STAU2-AS1, STC2, STEAP1, STEAP1B-AS1, STEAP2, STEAP2-AS1,
STEAP4, STEEP1, STIM1, STIM1-AS1, STIM2, STIM2-AS1, STIMATE, STIMATE-MUSTN1, STING1, STIP1, STK10, STK11, STK11IP, STK16, STK17A, STK17B, STK24, STK25, STK26, STK3, STK32A, STK32B, STK32C, STK33, STK35,
STK36, STK38, STK38L, STK4, STK4-DT, STK40, STKLD1, STMN1, STMN3, STMN4, STMP1, STN1, STOM, STOML1, STOML2, STON1, STON2, STOX1, STOX2, STPG1, STRA6, STRADA, STRADB, STRAP, STRBP,
STRIP1, STRIP2, STRN, STRN3, STRN4, STT3A, STT3A-AS1, STT3B, STUB1, STUM, STX10, STX11, STX12, STX16, STX16-NPEPL1, STX17, STX18, STX18-AS1, STX1A, STX1B, STX2, STX3, STX4, STX5, STX5-DT,
STX6, STX8, STXBP1, STXBP2, STXBP3, STXBP4, STXBP5, STXBP5-AS1, STXBP5L, STYK1, STYX, STYXL1, SUB1, SUCLA2, SUCLA2-AS1, SUCLG1, SUCLG2, SUCLG2-DT, SUCO, SUDS3, SUFU, SUGCT, SUGP1, SUGP2, SUGT1,
SUGT1-DT, SUGT1P1, SUGT1P3, SUGT1P4-STRA6LP, SUGT1P4-STRA6LP-CCDC180, SULF2, SULT1A1, SULT2B1, SULT6B1, SUMF2, SUMO2P12, SUMO3, SUN2, SUN3, SUN5, SUOX, SUPT16H, SUPT3H, SUPT4H1, SUPT5H, SUPT7L, SUPV3L1, SURF1, SURF2, SURF4,
SUSD1, SUSD3, SUSD4, SUSD5, SUSD6, SUV39H1, SUV39H2, SUZ12, SV2B, SVBP, SVIL, SVIP, SVOP, SVOPL, SWAP70, SWSAP1, SWT1, SYBU, SYCE2, SYCE3, SYCP2, SYDE2, SYF2, SYK, SYMPK,
SYN1, SYN2, SYN3, SYNCRIP, SYNCRIPP1, SYNDIG1L, SYNE1, SYNE2, SYNE3-AS1, SYNGAP1, SYNGR1, SYNGR2, SYNGR4, SYNJ1, SYNJ2, SYNM, SYNPO, SYNPO2, SYNPO2L, SYNPO2L-AS1, SYNPR, SYNRG, SYP, SYPL1, SYS1,
SYS1-DBNDD2, SYT1, SYT11, SYT12, SYT14, SYT17, SYT5, SYT6, SYT7, SYT8, SYT9-AS1, SYTL1, SYTL2, SYTL3, SYTL5, SYVN1, SZRD1, SZT2, TAB1, TAB2, TACC1, TACC2, TACC3, TACO1, TACR1,
TADA1, TADA2B, TADA3, TAF1, TAF10, TAF11, TAF12, TAF13, TAF15, TAF1A, TAF1A-AS1, TAF1B, TAF1C, TAF1D, TAF2, TAF3, TAF4, TAF4B, TAF5, TAF5L, TAF6, TAF6L, TAF8, TAF9, TAF9B,
TAFA2, TAFA4, TAFA5, TAFAZZIN, TAGAP, TAGAP-AS1, TAGLN2, TALDO1, TAMALIN, TAMM41, TANC1, TANGO2, TANGO6, TANK, TAOK1, TAOK2, TAOK3, TAP1, TAP2, TAPBP, TAPT1, TARBP1, TARDBP, TARDBPP2, TARID,
TARM1, TARS2, TARS3, TAS1R1, TAS2R2, TAS2R6P, TASOR2, TASP1, TAT-AS1, TATDN1, TATDN2, TATDN3, TAX1BP1-AS1, TAX1BP3, TBC1D1, TBC1D10A, TBC1D10B, TBC1D12, TBC1D13, TBC1D14, TBC1D16, TBC1D17, TBC1D19, TBC1D2, TBC1D20,
TBC1D22A, TBC1D22B, TBC1D23, TBC1D24, TBC1D25, TBC1D2B, TBC1D30, TBC1D31, TBC1D32, TBC1D3P7, TBC1D4, TBC1D5, TBC1D8, TBC1D8-AS1, TBC1D9, TBC1D9B, TBCA, TBCB, TBCC, TBCD, TBCEL, TBCK, TBILA, TBK1, TBL1X,
TBL1XR1, TBL2, TBL3, TBP, TBPL1, TBPL2, TBX1, TBX10, TBX18, TBX2, TBX21, TBX3, TBX6, TBXAS1, TC2N, TCAIM, TCAM1P, TCAP, TCEA1, TCEA2, TCEAL4, TCEANC, TCEANC2, TCERG1, TCERG1L,
TCF12, TCF19, TCF24, TCF25, TCF3, TCF4, TCF7, TCF7L1, TCF7L1-IT1, TCF7L2, TCFL5, TCHP, TCIRG1, TCL1A, TCN1, TCOF1, TCP1, TCP11L1, TCP11L2, TCTA, TCTN1, TCTN2, TCTN3, TDG, TDH,
TDH-AS1, TDO2, TDP1, TDP2, TDRD10, TDRD12, TDRD3, TDRD5, TDRD7, TDRD9, TDRKH, TDRKH-AS1, TDRP, TEAD1, TEAD3, TEC, TECPR1, TECPR2, TECR, TEDC1, TEF, TEFM, TEKT1, TEKT4, TELO2,
TEN1, TEN1-CDK3, TENM2, TENM3, TENM4, TENM4-AS1, TENT2, TENT4A, TENT4B, TENT5A, TENT5C, TENT5C-DT, TEP1, TEPSIN, TERF1, TERF2, TES, TESC, TESK1, TESMIN, TESPA1, TET1, TET2, TET3, TEX10,
TEX12, TEX14, TEX15, TEX19, TEX2, TEX22, TEX26-AS1, TEX26-AS2, TEX261, TEX264, TEX38, TEX41, TEX48, TEX53, TEX54, TEX55, TEX9, TFAM, TFAP2A, TFAP2C, TFAP4, TFB2M, TFDP1, TFDP2, TFE3,
TFEB, TFEC, TFF1, TFG, TFIP11, TFIP11-DT, TFPI, TFPI2, TFPT, TFR2, TFRC, TG, TGFA, TGFB1, TGFB1I1, TGFB2, TGFB3, TGFBI, TGFBR1, TGFBR2, TGFBR3, TGIF1, TGIF2, TGIF2-RAB5IF, TGILR,
TGM2, TGM5, TGOLN2, TGS1, TH2LCRR, THADA, THAP1, THAP10, THAP11, THAP12, THAP2, THAP3, THAP4, THAP5, THAP6, THAP7, THAP7-AS1, THAP8, THAP9-AS1, THBD, THBS1, THBS2, THBS3, THBS3-AS1, THBS4,
THBS4-AS1, THEM4, THEM5, THEM6, THEMIS2, THG1L, THNSL1, THOC1, THOC2, THOC3, THOC5, THOC6, THOC7, THOP1, THRA, THRAP3, THRB, THSD1, THSD4, THSD7A, THTPA, THUMPD1, THUMPD2, THUMPD3, THUMPD3-AS1,
THYN1, TIA1, TIAL1, TIAM1, TIAM2, TICAM1, TICAM2, TIE1, TIFA, TIFAB, TIGD1, TIGD2, TIGD4, TIGD5, TIGD6, TIGD7, TIGIT, TIMCC, TIMM10, TIMM10B, TIMM13, TIMM17A, TIMM21, TIMM22, TIMM29,
TIMM44, TIMM50, TIMM8B, TIMM9, TIMMDC1, TIMP1, TIMP2, TINAGL1, TINCR, TINF2, TIPARP, TIPE2, TIPE3, TIPIN, TIPRL, TJAP1, TJP1, TJP2, TJP3, TK1, TK2, TKT, TLCD1, TLCD2, TLCD3A,
TLCD3B, TLCD4, TLCD4-RWDD3, TLCD5, TLDC2, TLE1, TLE1-DT, TLE2, TLE3, TLE4, TLE5, TLE6, TLK1, TLK2, TLL1, TLL2, TLN1, TLN2, TLNRD1, TLR1, TLR10, TLR3, TLR4, TLR5, TLR6,
TLX2, TM2D1, TM2D2, TM2D3, TM4SF1, TM4SF18, TM4SF19, TM4SF19-AS1, TM4SF4, TM7SF2, TM7SF3, TM9SF1, TM9SF2, TM9SF3, TM9SF4, TMA16, TMA7B, TMBIM1, TMBIM4, TMBIM6, TMC1, TMC4, TMC5, TMC6, TMC7,
TMC8, TMCC2, TMCC3, TMCO1, TMCO4, TMCO6, TMED1, TMED10, TMED2, TMED3, TMED4, TMED5, TMED7, TMED7-TICAM2, TMED8, TMED9, TMEFF2, TMEM101, TMEM105, TMEM106A, TMEM106B, TMEM106C, TMEM108, TMEM109-DT, TMEM11,
TMEM11-DT, TMEM114, TMEM116, TMEM117, TMEM120A, TMEM120B, TMEM121, TMEM121B, TMEM123, TMEM123-DT, TMEM126A, TMEM127, TMEM128, TMEM130, TMEM131, TMEM131L, TMEM132A, TMEM132B, TMEM132E, TMEM134, TMEM135, TMEM138, TMEM140, TMEM141, TMEM143,
TMEM144, TMEM145, TMEM147, TMEM147-AS1, TMEM14A, TMEM14B, TMEM14B-DT, TMEM14C, TMEM150A, TMEM150C, TMEM154, TMEM158, TMEM161B, TMEM161B-DT, TMEM164, TMEM165, TMEM167A, TMEM167B, TMEM167B-DT, TMEM168, TMEM169, TMEM17, TMEM170A, TMEM170B, TMEM171,
TMEM175, TMEM176A, TMEM176B, TMEM178A, TMEM179, TMEM179B, TMEM18, TMEM18-DT, TMEM181, TMEM184A, TMEM184B, TMEM184B-AS1, TMEM184C, TMEM185A, TMEM185B, TMEM186, TMEM187, TMEM191A, TMEM192, TMEM198B, TMEM200A, TMEM200B, TMEM201, TMEM203, TMEM205,
TMEM208, TMEM209, TMEM213, TMEM215, TMEM217, TMEM219, TMEM221, TMEM222, TMEM223, TMEM229A, TMEM229B, TMEM230, TMEM231, TMEM232, TMEM234, TMEM237, TMEM238, TMEM242, TMEM243, TMEM245, TMEM248, TMEM250, TMEM254, TMEM255B, TMEM256,
TMEM258, TMEM259, TMEM260, TMEM263, TMEM263-DT, TMEM265, TMEM266, TMEM266-AS1, TMEM267, TMEM268, TMEM271, TMEM272, TMEM273, TMEM277P, TMEM30A-DT, TMEM37, TMEM38A, TMEM38B, TMEM39A, TMEM40, TMEM41A, TMEM41B, TMEM42, TMEM43, TMEM44,
TMEM45A, TMEM50A, TMEM50B, TMEM51, TMEM51-AS1, TMEM54, TMEM59, TMEM60, TMEM62, TMEM63A, TMEM63B, TMEM63C, TMEM64, TMEM65, TMEM68, TMEM69, TMEM70, TMEM71, TMEM72, TMEM72-AS1, TMEM74B, TMEM79, TMEM82, TMEM86A, TMEM8B,
TMEM91, TMEM95, TMEM97, TMEM98, TMEM9B, TMF1, TMIGD3, TMOD1, TMOD2, TMOD3, TMOD4, TMPO, TMPO-AS1, TMPOP2, TMPPE, TMPRSS11E, TMPRSS11F, TMPRSS12, TMPRSS7, TMSB10, TMSB15A, TMSB15B, TMSB4X, TMSB4XP4, TMT1A,
TMT1B, TMTC1, TMTC2, TMUB2, TMX1, TMX2, TMX2-CTNND1, TMX3, TMX4, TNC, TNFAIP1, TNFAIP2, TNFAIP3, TNFAIP6, TNFAIP8, TNFRSF10A, TNFRSF10A-DT, TNFRSF10B, TNFRSF10B-AS1, TNFRSF10C, TNFRSF10D, TNFRSF11A, TNFRSF11B, TNFRSF12A, TNFRSF14,
TNFRSF18, TNFRSF19, TNFRSF1A, TNFRSF1B, TNFRSF21, TNFRSF4, TNFRSF6B, TNFRSF8, TNFRSF9, TNFSF10, TNFSF12, TNFSF12-TNFSF13, TNFSF13, TNFSF13B, TNFSF14, TNFSF15, TNFSF18, TNFSF4, TNFSF8, TNFSF9, TNIK, TNIP1, TNIP2, TNIP3, TNK2,
TNKS, TNKS2, TNKS2-DT, TNN, TNNC2, TNNI2, TNNT1, TNNT2, TNNT3, TNPO1, TNPO2, TNPO3, TNR, TNRC18, TNRC6A, TNRC6B, TNRC6C, TNRC6C-AS1, TNS1, TNS2, TNS2-AS1, TNS3, TNS4, TOB1, TOB1-AS1,
TOB2, TOE1, TOGARAM1, TOGARAM2, TOLLIP, TOLLIP-DT, TOM1L1, TOM1L2, TOMM20, TOMM20L, TOMM22, TOMM40, TOMM40L, TOMM5, TOMM6, TOMM7, TONSL, TOP1, TOP1MT, TOP2A, TOP3B, TOP6BL, TOPBP1, TOPORS, TOR1A,
TOR1AIP1, TOR1B, TOR2A, TOR3A, TOR4A, TOX, TOX-DT, TOX4, TP53, TP53BP2, TP53I11, TP53I13, TP53I3, TP53INP1, TP53INP2, TP53TG1, TP63, TP73, TPBG, TPCN1, TPCN2, TPD52, TPD52L1, TPD52L2, TPGS1,
TPGS2, TPH2, TPI1, TPI1P2, TPK1, TPM1, TPM2, TPM3, TPM3P9, TPM4, TPMT, TPP1, TPP2, TPPP, TPPP3, TPR, TPRA1, TPRG1, TPRKB, TPRN, TPSD1, TPST1, TPT1, TPTE2-AS1, TPTEP1,
TRA2B, TRABD, TRABD-AS1, TRABD2B, TRADD, TRAF1, TRAF2, TRAF3, TRAF3IP2, TRAF3IP2-AS1, TRAF3IP3, TRAF4, TRAF5, TRAF6, TRAF7, TRAFD1, TRAIP, TRAJ11, TRAJ12, TRAJ27, TRAJ28, TRAJ35, TRAJ41, TRAJ42, TRAJ49,
TRAJ61, TRAJ7, TRAK1, TRAK2, TRAM1, TRAM1L1, TRAM2, TRAM2-AS1, TRANK1, TRAP1, TRAPPC1, TRAPPC10, TRAPPC11, TRAPPC12, TRAPPC13, TRAPPC14, TRAPPC2, TRAPPC2B, TRAPPC2L, TRAPPC3, TRAPPC5, TRAPPC6A, TRAPPC6B, TRAPPC8, TRAPPC9,
TRAV10, TRAV12-1, TRAV12-2, TRAV13-1, TRAV13-2, TRAV17, TRAV18, TRAV2, TRAV20, TRAV21, TRAV25, TRAV26-1, TRAV29DV5, TRAV3, TRAV30, TRAV35, TRAV36DV7, TRAV39, TRAV40, TRAV41, TRAV5, TRAV6, TRAV8-1, TRAV8-2, TRAV8-3,
TRAV8-4, TRAV8-6, TRAV9-2, TRBJ2-1, TRBJ2-2, TRBV13, TRBV14, TRBV20-1, TRBV20OR9-2, TRBV29-1, TRBV29OR9-2, TRBV30, TRBV5-1, TRBV5-5, TRBV5-7, TRBV6-4, TRBV8-1, TRBV9, TRCR1, TRDMT1, TREM1, TREML4, TRERF1, TREX1, TREX2,
TRG-AS1, TRGJP1, TRGJP2, TRGV1, TRGV2, TRGV3, TRGV4, TRGV5, TRGV5P, TRGV7, TRGV9, TRHDE, TRIAP1, TRIB1, TRIB2, TRIB3, TRIM11, TRIM11-AS1, TRIM13, TRIM14, TRIM15, TRIM16, TRIM2, TRIM21, TRIM22,
TRIM23, TRIM24, TRIM25, TRIM26, TRIM27, TRIM28, TRIM3, TRIM32, TRIM33, TRIM36, TRIM37, TRIM38, TRIM39, TRIM4, TRIM41, TRIM44, TRIM45, TRIM46, TRIM47, TRIM52, TRIM56, TRIM59, TRIM61, TRIM62, TRIM65,
TRIM67, TRIM69, TRIM8, TRIO, TRIOBP, TRIP10, TRIP11, TRIP12, TRIP13, TRIP4, TRIP6, TRIR, TRIT1, TRMO, TRMT1, TRMT10A, TRMT10B, TRMT10C, TRMT112, TRMT13, TRMT1L, TRMT2A, TRMT44, TRMT5, TRMT6,
TRMT61B, TRMU, TRNAU1AP, TRNT1, TRPA1, TRPC1, TRPC2, TRPC4, TRPC4AP, TRPC5, TRPC6, TRPC6P5, TRPC7, TRPM2, TRPM3, TRPM4, TRPM8, TRPS1, TRPT1, TRPV2, TRPV3, TRUB1, TRUB2, TSACC, TSC1,
TSC2, TSC22D1, TSC22D1-AS1, TSC22D2, TSC22D3, TSC22D4, TSEN15, TSEN2, TSEN34, TSEN54, TSFM, TSG101, TSGA10, TSHR, TSHZ1, TSHZ2, TSHZ3, TSKU, TSKU-AS1, TSLIG1, TSLIG2, TSLIG3B, TSLIG3C, TSLP, TSN,
TSNARE1, TSNAX, TSNAX-DISC1, TSNAX-DT, TSNAXIP1, TSPAN1, TSPAN10, TSPAN12, TSPAN14, TSPAN16, TSPAN17, TSPAN19, TSPAN2, TSPAN3, TSPAN32, TSPAN33, TSPAN4, TSPAN5, TSPAN6, TSPAN8, TSPAN9, TSPEAR, TSPEAR-AS1, TSPOAP1, TSPOAP1-AS1,
TSPY26P, TSPYL2, TSR1, TSR2, TSR3, TSSC2, TSSC4, TSSK3, TSSK6, TSTD1, TSTD2, TSTD3, TTBK1, TTBK2, TTC1, TTC12, TTC12-DT, TTC13, TTC14, TTC14-DT, TTC19, TTC21A, TTC21B, TTC22, TTC23,
TTC23L, TTC23L-AS1, TTC24, TTC28, TTC28-AS1, TTC31, TTC33, TTC34, TTC38, TTC39A, TTC39C, TTC39C-AS1, TTC39CP1, TTC4, TTC41P, TTC5, TTC7A, TTC7B, TTC7B-AS2, TTC8, TTC9, TTC9-DT, TTC9B, TTF1, TTI1,
TTI2, TTK, TTL, TTLL1, TTLL10, TTLL11, TTLL11-IT1, TTLL12, TTLL3, TTLL4, TTLL7, TTLL9, TTN, TTPA, TTPAL, TTTY12, TTTY14, TTYH1, TTYH2, TTYH3, TUB, TUBA1A, TUBA1B, TUBA1C, TUBA3FP,
TUBA4A, TUBB, TUBB2A, TUBB3, TUBB4A, TUBB4B, TUBB6, TUBB8, TUBB8P1, TUBD1, TUBE1, TUBG1, TUBG2, TUBGCP2, TUBGCP3, TUBGCP4, TUBGCP5, TUBGCP6, TUFM, TUFT1, TULP3, TULP4, TUSC1, TUSC2, TUT1,
TUT4, TUT7, TVP23A, TVP23B, TVP23C, TVP23C-CDRT4, TWF1, TWF2, TWF2-DT, TWIST1, TWSG1, TWSG1-DT, TXK, TXLNG, TXN, TXN2, TXNDC11, TXNDC12, TXNDC15, TXNDC16, TXNDC17, TXNDC5, TXNDC9, TXNIP, TXNL1,
TXNL1P1, TXNL4A, TXNL4B, TXNRD1, TXNRD1-AS1, TXNRD2, TYK2, TYMP, TYMS, TYMSP2, TYR, TYRO3, TYSND1, TYW1, TYW2, TYW3, TYW5, TZMP1, U2AF1L4, U2AF2, U2SURP, U2SURP-AS1, U47924.2, U73169.1, UBA1,
UBA3, UBA5, UBA52, UBA6, UBA6-DT, UBAC1, UBAC2, UBAC2-AS1, UBALD2, UBAP1L, UBAP2, UBAP2L, UBASH3B, UBB, UBC, UBE2A, UBE2B, UBE2C, UBE2D1, UBE2D2, UBE2D3, UBE2D4, UBE2E1, UBE2E2, UBE2E2-DT,
UBE2E3, UBE2F, UBE2F-SCLY, UBE2G1, UBE2G2, UBE2H, UBE2J1, UBE2J2, UBE2K, UBE2L3, UBE2L5, UBE2L6, UBE2M, UBE2O, UBE2Q1, UBE2Q2, UBE2Q2P1, UBE2Q2P6, UBE2Q2P7, UBE2R2, UBE2S, UBE2V1, UBE2V1P4, UBE2V1P7, UBE2V2,
UBE2Z, UBE3A, UBE3B, UBE3C, UBE3D, UBE4A, UBE4B, UBFD1, UBIAD1, UBL3, UBL7, UBL7-DT, UBLCP1, UBN1, UBN2, UBOX5, UBP1, UBQLN1, UBQLN1-AS1, UBQLN2, UBQLN4, UBR1, UBR2, UBR3, UBR4,
UBR5, UBR7, UBTD1, UBTD2, UBTF, UBXN1, UBXN11, UBXN2A, UBXN2B, UBXN6, UBXN7, UCA1, UCHL1, UCHL1-DT, UCHL3, UCHL5, UCK2, UCKL1, UCN2, UCP2, UEVLD, UFD1, UFD1-AS1, UFL1, UFSP2,
UGCG, UGDH, UGDH-AS1, UGGT1, UGGT2, UGP2, UGT2B15, UGT2B17, UGT3A2, UGT8, UHMK1, UHRF2, UIMC1, ULBP1, ULBP3, ULK1, ULK2, ULK3, ULK4, ULK4P2, UMODL1-AS1, UMPS, UNC119, UNC119B, UNC13B,
UNC13D, UNC45A, UNC50, UNC5A, UNC5B, UNC5C, UNC5CL, UNC79, UNC80, UNC93B1, UNG, UNK, UNKL, UPF1, UPF2, UPF3A, UPP1, UPP2, UQCC1, UQCC2, UQCC3, UQCC4, UQCC5, UQCC6, UQCR10,
UQCR11, UQCRB, UQCRB-AS1, UQCRC1, UQCRC2, UQCRH, UQCRQ, URB1, URB2, URGCP, URGCP-MRPS24, URM1, UROD, UROS, USB1, USE1, USF1, USF2, USF3, USH1G, USHBP1, USO1, USP1, USP10, USP11,
USP12, USP13, USP14, USP15, USP18, USP19, USP2, USP2-AS1, USP20, USP21, USP22, USP24, USP25, USP27X, USP27X-DT, USP3, USP3-AS1, USP30, USP31, USP32, USP33, USP34, USP34-DT, USP35, USP36,
USP37, USP38, USP39, USP4, USP40, USP41P, USP42, USP43, USP44, USP45, USP46, USP46-DT, USP47, USP48, USP49, USP51, USP53, USP54, USP6NL, USP6NL-AS1, USP7, USP8, USP9X, USPL1, UST,
UTP11, UTP14A, UTP18, UTP20, UTP23, UTP25, UTP3, UTP4, UTP6, UTRN, UTS2B, UTY, UVRAG, UVSSA, UXS1, UXT-AS1, VAC14, VAMP1, VAMP4, VAMP7, VAMP8, VANGL1, VANGL2, VAPA, VAPB,
VARS1, VARS2, VASH1, VASH2, VASN, VASP, VAT1, VAV1, VAV2, VAV3, VAV3-AS1, VCAN, VCF1, VCF2, VCL, VCP, VCPIP1, VCPKMT, VDAC2, VDAC3, VDR, VEGFA, VEGFB, VEGFC, VEPH1,
VESTAR, VEZF1, VEZT, VGF, VGLL3, VGLL4, VHL, VILL, VIM, VIM-AS1, VIP, VIPAS39, VIPR1, VIPR2, VIRMA, VIRMA-DT, VIT, VKORC1, VKORC1L1, VLDLR, VLDLR-AS1, VMA12, VMA22, VMP1, VN1R2,
VN1R38P, VNN2, VNN3P, VOPP1, VPS11, VPS13A, VPS13A-AS1, VPS13B, VPS13B-DT, VPS13C, VPS13D, VPS16, VPS18, VPS25, VPS26A, VPS26B, VPS26C, VPS28, VPS29, VPS33A, VPS35, VPS35L, VPS36, VPS37A, VPS37B,
VPS37C, VPS37D, VPS41, VPS45, VPS4A, VPS4B, VPS50, VPS51, VPS52, VPS53, VPS54, VPS72, VPS8, VPS9D1, VRK2, VRK3, VRTN, VSIG1, VSIG10, VSIG10L, VSIR, VSNL1, VSTM2A, VSTM2L, VSTM4,
VTA1, VTCN1, VTI1A, VTI1B, VTN, VTRNA1-1, VTRNA1-2, VTRNA1-3, VWA1, VWA3B, VWA5A, VWA5B2, VWA7, VWA8, VWA8-AS1, VWC2L, VWCE, VWDE, VWF, VXN, WAC, WAPL, WAPL-DT, WARS1, WARS2,
WARS2-AS1, WAS, WASF2, WASF3, WASH3P, WASHC2A, WASHC2C, WASHC2FP, WASHC3, WASHC4, WASHC5, WASIR2, WASL, WASL-DT, WBP1, WBP2, WBP2NL, WBP4, WDCP, WDFY1, WDFY2, WDFY3, WDFY3-AS2, WDFY4, WDHD1,
WDPCP, WDR1, WDR11, WDR11-DT, WDR12, WDR13, WDR17, WDR18, WDR19, WDR20, WDR24, WDR25, WDR26, WDR27, WDR3, WDR31, WDR33, WDR35, WDR35-DT, WDR36, WDR37, WDR38, WDR4, WDR41, WDR43,
WDR45, WDR45B, WDR47, WDR48, WDR5, WDR53P1, WDR54, WDR55, WDR59, WDR5B, WDR5B-DT, WDR6, WDR62, WDR7, WDR70, WDR73, WDR74, WDR77, WDR81, WDR82, WDR83, WDR83OS, WDR87, WDR89, WDR90,
WDR91, WDR93, WDR97, WDTC1, WEE1, WEE2-AS1, WFDC1, WFDC12, WFDC2, WFDC21P, WFDC3, WHR1, WHRN, WIF1, WIPF1, WIPF2, WIPF3, WIPI1, WIPI2, WIZ, WLS, WNK1, WNK2, WNK4, WNT1,
WNT10A, WNT10B, WNT11, WNT16, WNT2B, WNT4, WNT5A, WNT5A-AS1, WNT5B, WNT7A, WNT7B, WNT9A, WNT9B, WRAP53, WRAP73, WRN, WRNIP1, WSB1, WSB2, WSCD1, WSCD2, WT1, WTAP, WTAPP1, WTIP,
WWC1, WWC2, WWC2-AS2, WWC3, WWOX, WWP1, WWP1-AS1, WWP2, WWTR1, WWTR1-AS1, XAF1, XBP1, XCR1, XDH, XIAP, XIRP2, XIST, XK, XKR4, XKR4-AS1, XKR6, XKR7, XKR8, XKR9, XPC,
XPNPEP1, XPNPEP2, XPO1, XPO4, XPO5, XPO6, XPO7, XPOT, XPOTP1, XPR1, XRCC1, XRCC2, XRCC4, XRCC5, XRCC6, XRN1, XRN2, XRRA1, XTBD1, XXYLT1, XXYLT1-AS2, XYLB, XYLT1, YAE1, YAE1-DT,
YAF2, YAP1, YAP1-DT, YARS1, YARS2, YBEY, YBX1, YBX3, YDJC, YEATS4, YIF1A, YIF1B, YIPF1, YIPF2, YIPF3, YIPF4, YIPF5, YIPF6, YJU2, YJU2B, YKT6, YLPM1, YME1L1, YOD1, YPEL2,
YPEL3, YPEL3-DT, YPEL5, YRDC, YTHDC1, YTHDC2, YTHDF1, YTHDF2, YTHDF3, YTHDF3P1, YWHAB, YWHAE, YWHAEP3, YWHAG, YWHAH, YWHAH-AS1, YWHAQ, YWHAZ, YY1, YY1AP1, Y_RNA, Z82214.1, Z82244.2, Z83839.2, Z93241.1,
Z93930.2, Z93930.3, Z94721.1, Z95114.4, Z97205.1, Z97653.1, Z98752.4, Z99572.1, Z99943.1, ZAR1L, ZBBX, ZBED1, ZBED11, ZBED2, ZBED3, ZBED3-AS1, ZBED4, ZBED5, ZBED5-AS1, ZBED6, ZBED8, ZBED8L, ZBTB1, ZBTB10, ZBTB11,
ZBTB11-AS1, ZBTB12, ZBTB14, ZBTB16, ZBTB17, ZBTB18, ZBTB20, ZBTB20-AS4, ZBTB21, ZBTB22, ZBTB24, ZBTB25, ZBTB26, ZBTB33, ZBTB34, ZBTB35, ZBTB37, ZBTB38, ZBTB39, ZBTB4, ZBTB41, ZBTB42, ZBTB43, ZBTB45, ZBTB46,
ZBTB47, ZBTB48, ZBTB49, ZBTB6, ZBTB7A, ZBTB7B, ZBTB7C, ZBTB9, ZC2HC1C, ZC3H10, ZC3H11A, ZC3H12A, ZC3H12C, ZC3H12D, ZC3H13, ZC3H14, ZC3H15, ZC3H18, ZC3H3, ZC3H4, ZC3H6, ZC3H7A, ZC3H7B, ZC3H8, ZC3HAV1,
ZC3HAV1L, ZC3HC1, ZC4H2, ZCCHC12, ZCCHC14, ZCCHC18, ZCCHC2, ZCCHC4, ZCCHC7, ZCCHC8, ZCRB1, ZCWPW1, ZCWPW2, ZDHHC1, ZDHHC12, ZDHHC14, ZDHHC15, ZDHHC16, ZDHHC17, ZDHHC18, ZDHHC19, ZDHHC2, ZDHHC21, ZDHHC22, ZDHHC23,
ZDHHC3, ZDHHC4, ZDHHC5, ZDHHC6, ZDHHC7, ZDHHC8, ZDHHC8BP, ZEB1, ZEB1-AS1, ZEB2, ZEB2-AS1, ZER1, ZFAND1, ZFAND2B, ZFAND3, ZFAND3-DT, ZFAND4, ZFAND5, ZFAND6, ZFAS1, ZFAT, ZFC3H1, ZFHX2, ZFHX3, ZFHX3-AS1,
ZFHX4, ZFHX4-AS1, ZFP1, ZFP14, ZFP2, ZFP28, ZFP28-DT, ZFP3-DT, ZFP30, ZFP36, ZFP36L1, ZFP36L2, ZFP37, ZFP42, ZFP62, ZFP64, ZFP69B, ZFP90, ZFPL1, ZFPM2, ZFR2, ZFTRAF1, ZFX, ZFX-AS1, ZFYVE1,
ZFYVE16, ZFYVE19, ZFYVE26, ZFYVE27, ZFYVE28, ZFYVE9, ZG16B, ZGLP1, ZGPAT, ZGRF1, ZHX1, ZHX1-C8orf76, ZHX2, ZHX3, ZIC1, ZIC4, ZIK1, ZKSCAN1, ZKSCAN2, ZKSCAN3, ZKSCAN4, ZKSCAN5, ZKSCAN7, ZKSCAN8, ZMAT3,
ZMAT5, ZMIZ1, ZMIZ1-AS1, ZMIZ2, ZMPSTE24, ZMYM1, ZMYM3, ZMYM4, ZMYM6, ZMYND10, ZMYND11, ZMYND12, ZMYND15, ZMYND19, ZMYND8, ZNF10, ZNF106, ZNF107, ZNF112, ZNF114, ZNF12, ZNF121, ZNF132, ZNF133, ZNF134,
ZNF138, ZNF14, ZNF140, ZNF142, ZNF143, ZNF143-AS1, ZNF148, ZNF155, ZNF16, ZNF160, ZNF165, ZNF169, ZNF174, ZNF175, ZNF180, ZNF181, ZNF182, ZNF184, ZNF185, ZNF19, ZNF195, ZNF2, ZNF20, ZNF200, ZNF205,
ZNF212, ZNF213, ZNF213-AS1, ZNF217, ZNF219, ZNF221, ZNF222, ZNF223, ZNF224, ZNF225, ZNF225-AS1, ZNF227, ZNF23, ZNF230, ZNF230-DT, ZNF232, ZNF232-AS1, ZNF233, ZNF235, ZNF236, ZNF236-DT, ZNF24, ZNF248, ZNF25, ZNF25-DT,
ZNF250, ZNF251, ZNF252P, ZNF256, ZNF26, ZNF260, ZNF263, ZNF264, ZNF266, ZNF268, ZNF271P, ZNF274, ZNF276, ZNF277, ZNF28, ZNF280B, ZNF280C, ZNF280D, ZNF281, ZNF282, ZNF286A, ZNF292, ZNF295-AS1, ZNF3, ZNF30,
ZNF300, ZNF311, ZNF318, ZNF319, ZNF320, ZNF321P, ZNF322, ZNF324, ZNF326, ZNF329, ZNF331, ZNF333, ZNF335, ZNF337, ZNF337-AS1, ZNF33A, ZNF33B, ZNF34, ZNF341, ZNF341-AS1, ZNF343, ZNF345, ZNF346, ZNF347, ZNF35,
ZNF350, ZNF354A, ZNF354B, ZNF354C, ZNF358, ZNF362, ZNF365, ZNF366, ZNF367, ZNF382, ZNF383, ZNF384, ZNF385A, ZNF385C, ZNF385D, ZNF391, ZNF394, ZNF395, ZNF397, ZNF398, ZNF407, ZNF407-AS1, ZNF408, ZNF410, ZNF416,
ZNF417, ZNF419, ZNF420, ZNF423, ZNF425, ZNF426, ZNF426-DT, ZNF428, ZNF430, ZNF433-AS1, ZNF436, ZNF436-AS1, ZNF438, ZNF441, ZNF442, ZNF443, ZNF444, ZNF445, ZNF446, ZNF449, ZNF45, ZNF451, ZNF460, ZNF461, ZNF462,
ZNF467, ZNF468, ZNF470, ZNF470-DT, ZNF473, ZNF474, ZNF474-AS1, ZNF475, ZNF48, ZNF484, ZNF485, ZNF487, ZNF488, ZNF490, ZNF491, ZNF496, ZNF497, ZNF500, ZNF501, ZNF502, ZNF503, ZNF503-AS1, ZNF503-AS2, ZNF510, ZNF511,
ZNF511-PRAP1, ZNF512, ZNF513, ZNF514, ZNF516, ZNF516-AS1, ZNF517, ZNF518A, ZNF519, ZNF521, ZNF524, ZNF526, ZNF527, ZNF528, ZNF528-AS1, ZNF529, ZNF529-AS1, ZNF530, ZNF532, ZNF536, ZNF540, ZNF541, ZNF542P, ZNF543, ZNF544,
ZNF546, ZNF547, ZNF548, ZNF551, ZNF554, ZNF555, ZNF557, ZNF558, ZNF559, ZNF559-ZNF177, ZNF561, ZNF561-AS1, ZNF565, ZNF566, ZNF566-AS1, ZNF567, ZNF568, ZNF569, ZNF56P, ZNF57, ZNF570, ZNF571, ZNF572, ZNF573, ZNF575,
ZNF576, ZNF577, ZNF579, ZNF580, ZNF581, ZNF582, ZNF582-DT, ZNF583, ZNF584, ZNF585A, ZNF586, ZNF587B, ZNF589, ZNF592, ZNF593, ZNF594, ZNF594-DT, ZNF596, ZNF598, ZNF599, ZNF606, ZNF606-AS1, ZNF607, ZNF608, ZNF609,
ZNF610, ZNF611, ZNF613, ZNF614, ZNF615, ZNF616, ZNF619, ZNF620, ZNF621, ZNF622, ZNF623, ZNF625, ZNF627, ZNF629, ZNF638, ZNF639, ZNF641, ZNF646, ZNF649, ZNF649-AS1, ZNF652, ZNF652-AS1, ZNF653, ZNF654, ZNF655,
ZNF658, ZNF66, ZNF664, ZNF668, ZNF669, ZNF670, ZNF670-ZNF695, ZNF672, ZNF674, ZNF674-AS1, ZNF682, ZNF684, ZNF687, ZNF687-AS1, ZNF688, ZNF689, ZNF69, ZNF692, ZNF692-DT, ZNF695, ZNF696, ZNF697, ZNF699, ZNF7, ZNF702P,
ZNF703, ZNF704, ZNF705A, ZNF706, ZNF71, ZNF710, ZNF711, ZNF713, ZNF714, ZNF721, ZNF736, ZNF738, ZNF74, ZNF740, ZNF746, ZNF747, ZNF747-DT, ZNF749, ZNF750, ZNF75A, ZNF75D, ZNF76, ZNF761, ZNF763, ZNF764,
ZNF765, ZNF766, ZNF767P, ZNF768, ZNF77, ZNF770, ZNF771, ZNF772, ZNF774, ZNF775, ZNF778, ZNF778-DT, ZNF780B, ZNF781, ZNF782, ZNF783, ZNF784, ZNF785, ZNF786, ZNF787, ZNF789, ZNF79, ZNF790, ZNF790-AS1, ZNF791,
ZNF792, ZNF793, ZNF793-AS1, ZNF799, ZNF8, ZNF8-DT, ZNF8-ERVK3-1, ZNF800, ZNF804A, ZNF805, ZNF808, ZNF814, ZNF821, ZNF827, ZNF829, ZNF83, ZNF830, ZNF837, ZNF839, ZNF84, ZNF84-DT, ZNF843, ZNF850, ZNF850-DT, ZNF852,
ZNF860, ZNF862, ZNF875, ZNF878, ZNF879, ZNF880, ZNF888, ZNF890P, ZNF891, ZNF892, ZNF91, ZNF92, ZNFX1, ZNG1E, ZNHIT1, ZNHIT2, ZNHIT3, ZNHIT6, ZNRD2, ZNRF1, ZNRF2, ZP3, ZPLD1, ZPR1, ZRANB2,
ZRANB2-DT, ZRANB3, ZRSR2, ZSCAN12, ZSCAN16, ZSCAN16-AS1, ZSCAN18, ZSCAN21, ZSCAN22, ZSCAN23, ZSCAN25, ZSCAN26, ZSCAN30, ZSCAN31, ZSCAN32, ZSCAN5A, ZSCAN5A-AS1, ZSCAN9, ZSWIM1, ZSWIM2, ZSWIM3, ZSWIM4, ZSWIM5, ZSWIM6, ZSWIM7,
ZSWIM8, ZSWIM9, ZW10, ZWILCH, ZWINT, ZXDC, ZYG11A, ZYG11B, ZYX, ZZEF1, ZZZ3
